Relations of Homo sapiens UBE2W in curated interaction databases, through Pathway Commons

UBE2W interacts with AKR1C3 (IntAct/BioGRID/HPRD) [PMID 16169070]; AMFR (IntAct/BioGRID) [PMID 19549727, 19690564]; ARK2C (IntAct/BioGRID) [PMID 19690564]; ATXN3 (BioGRID) [PMID 32401531]; BARD1 (BioGRID) [PMID 21965653, 25436519]; BFAR (IntAct/BioGRID) [PMID 19549727]; BIRC2 (IntAct/BioGRID) [PMID 19690564]; BIRC8 (IntAct/BioGRID) [PMID 19549727]; BRCA1 (BioGRID) [PMID 17873885, 19712108, 21965653, 25436519]; CADPS2 (IntAct/BioGRID) [PMID 19690564]; CBL (BioGRID) [PMID 31120930]; CCT5 (IntAct) [PMID 32814053]; CDK6 (IntAct/BioGRID) [PMID 26186194, 28514442, 33961781]; CHFR (IntAct/BioGRID) [PMID 19549727]; CNOT4 (IntAct/BioGRID) [PMID 19690564]; DDX39A (BioGRID) [PMID 32393512]; DNMT3B (IntAct/BioGRID) [PMID 21900206]; DTX3 (IntAct/BioGRID) [PMID 19549727]; DTX3L (IntAct/BioGRID) [PMID 19549727]; DZIP3 (IntAct/BioGRID) [PMID 19549727]; EED (IntAct/BioGRID) [PMID 21900206]; ELAVL1 (BioGRID) [PMID 19322201]; FANCL (IntAct/BioGRID) [PMID 19111657, 19549727, 21229326]; HERC5 (BioGRID) [PMID 35671810]; HNF4A (BIND) [PMID 14988562].
UBE2W interacts with IFT20 (BioGRID) [PMID 33961781]; LRSAM1 (IntAct/BioGRID) [PMID 19549727]; MAP3K1 (IntAct/BioGRID) [PMID 19690564]; MAPT (BioGRID) [PMID 25436519, 31518613]; MARCHF3 (IntAct/BioGRID) [PMID 19549727]; MARCHF5 (IntAct/BioGRID) [PMID 19549727, 25416956, 31515488, 32296183]; MARCHF6 (BioGRID) [PMID 33961781]; MGRN1 (IntAct/BioGRID) [PMID 19549727]; MIB1 (IntAct/BioGRID) [PMID 19690564]; MID1 (IntAct/BioGRID) [PMID 19549727]; MKRN1 (IntAct/BioGRID) [PMID 21900206]; MKRN3 (IntAct/BioGRID) [PMID 19549727]; MUL1 (IntAct/BioGRID) [PMID 19690564]; OTUB1 (IntAct/BioGRID) [PMID 26752685]; PJA2 (IntAct/BioGRID) [PMID 19690564]; POLR2C (IntAct/BioGRID/HPRD) [PMID 16169070]; POLR2H (IntAct/DIP/BioGRID) [PMID 25436519]; PSTPIP1 (IntAct/BioGRID) [PMID 21516116, 25416956]; RBX1 (BioGRID) [PMID 35802537]; RFWD3 (IntAct/BioGRID) [PMID 19549727]; RMND5B (IntAct/BioGRID) [PMID 19690564]; RNF10 (IntAct/BioGRID) [PMID 19549727]; RNF103 (IntAct/BioGRID) [PMID 19690564]; RNF111 (IntAct/BioGRID) [PMID 19549727, 19690564]; RNF114 (IntAct/BioGRID) [PMID 19549727].
UBE2W interacts with RNF115 (IntAct/BioGRID) [PMID 19690564, 33961781]; RNF123 (IntAct/BioGRID) [PMID 19549727]; RNF125 (IntAct/BioGRID) [PMID 19549727]; RNF138 (IntAct/BioGRID) [PMID 19549727]; RNF14 (IntAct/BioGRID) [PMID 19549727]; RNF150 (IntAct/BioGRID) [PMID 19690564]; RNF152 (IntAct/BioGRID) [PMID 19690564]; RNF166 (IntAct/BioGRID) [PMID 19549727]; RNF167 (IntAct/BioGRID) [PMID 19690564, 33650289, 33961781]; RNF183 (IntAct/BioGRID) [PMID 32296183]; RNF185 (IntAct/BioGRID) [PMID 19549727]; RNF2 (IntAct/BioGRID) [PMID 19549727]; RNF220 (IntAct) [PMID 19549727]; RNF26 (IntAct/BioGRID) [PMID 19549727, 19690564]; RNF31 (BioGRID) [PMID 30017913]; RNF4 (IntAct/BioGRID) [PMID 19549727, 19690564, 23560854, 34326324]; RNF5 (IntAct/BioGRID) [PMID 19549727, 25416956]; RNF8 (IntAct/BioGRID) [PMID 19549727]; ROPN1 (IntAct/BioGRID) [PMID 25416956]; RPS15 (IntAct) [PMID 19549727]; RPS23 (IntAct) [PMID 19549727]; SNCA (BioGRID) [PMID 31518613]; SNURF (IntAct) [PMID 19690564]; STUB1 (BioGRID) [PMID 21518764, 21855799, 23560854, 23696636, 26010904, 28757353 and 1 more]; TGIF2LX (BioGRID) [PMID 33961781].
UBE2W interacts with TNNC2 (BioGRID) [PMID 33961781]; TOPORS (IntAct/BioGRID) [PMID 19690564]; TRIM17 (IntAct/BioGRID) [PMID 19549727]; TRIM2 (IntAct/BioGRID) [PMID 19549727, 36481767]; TRIM23 (BioGRID) [PMID 28681414]; TRIM27 (IntAct/BioGRID) [PMID 19549727]; TRIM3 (BioGRID) [PMID 36481767]; TRIM31 (IntAct/BioGRID) [PMID 19549727]; TRIM35 (IntAct/BioGRID) [PMID 19549727]; TRIM39 (IntAct/BioGRID) [PMID 19549727]; TRIM5 (BioGRID) [PMID 30503508]; TRIM59 (IntAct/BioGRID) [PMID 32296183]; TRIM7 (BioGRID) [PMID 35893676]; TRIM8 (IntAct/BioGRID) [PMID 19549727]; UBA1 (BioGRID) [PMID 17597759, 25527291, 27425610, 30097011]; UBOX5 (IntAct/BioGRID) [PMID 19549727]; UBR7 (BioGRID) [PMID 33961781]; UFL1 (IntAct) [PMID 19690564]; UFM1 (BioGRID) [PMID 19690564]; UHRF2 (IntAct/BioGRID) [PMID 19690564]; USHBP1 (IntAct/BioGRID) [PMID 25416956]; XIAP (IntAct/BioGRID) [PMID 19549727, 21113135]; ZNRF1 (IntAct/BioGRID) [PMID 19549727, 29626159]; ZNRF2 (BioGRID) [PMID 32265276]; ZNRF4 (IntAct/BioGRID) [PMID 19690564].